Disease: Joubert syndrome 21
Species: Mus musculus
Database: Alliance of Genome Resources disease annotations
Description: A Joubert syndrome that has material basis in homozygous or compound heterozygous mutation in the CSPP1 gene on chromosome 8q13.
Identifier: DOID:0110990
Synonyms: CSPP1-RELATED CONDITION; CSPP1-RELATED DISORDERS; JBTS21
Parent terms: is a Joubert syndrome
Evidence codes: IEA electronic annotation

Associated genes (1):
- Cspp1 (centrosome and spindle pole associated protein 1): implicated via orthology, IEA based on CSPP1 (Hsa)
